microRNA set: GO0048488 synaptic vesicle endocytosis
Species: Homo sapiens
Database: miEAA, miRWalk GO mature

microRNAs (33):
hsa-miR-330-3p, hsa-miR-532-3p, hsa-miR-19b-3p, hsa-miR-18a-5p, hsa-miR-155-5p, hsa-miR-34a-5p, hsa-miR-153-3p, hsa-miR-106b-5p, hsa-miR-30e-5p, hsa-miR-222-3p, hsa-miR-192-5p, hsa-miR-98-5p, hsa-miR-101-3p, hsa-miR-196a-5p, hsa-miR-26b-5p, hsa-miR-185-5p, hsa-miR-877-3p, hsa-miR-935, hsa-miR-15b-5p, hsa-miR-342-3p, hsa-miR-16-5p, hsa-miR-17-5p, hsa-miR-744-5p, hsa-miR-32-5p, hsa-miR-7-5p,
hsa-miR-10a-5p, hsa-miR-615-3p, hsa-miR-296-3p, hsa-miR-99a-5p, hsa-miR-92a-3p, hsa-miR-320a-3p, hsa-miR-103a-3p, hsa-miR-193b-3p
